Organism: Homo sapiens
Source: miEAA, NPInter mature

microRNAs (1):
- hsa-miR-615-3p

microRNA set: SEMA3E
